# PD148562

Organism: Homo sapiens
Source: Probes & Drugs

Targets (9):
- CASP1 (caspase 1): biochemical pActivity 4.6
- LEF: biochemical pActivity 5.0
- MAPT (microtubule associated protein tau): biochemical pActivity 5.55
- NPC1 (NPC intracellular cholesterol transporter 1): biochemical pActivity 6.55
- PHKA2 (phosphorylase kinase regulatory subunit alpha 2): biochemical pActivity 4.9
- RAB9A (RAB9A, member RAS oncogene family): biochemical pActivity 7.0
- RORC (RAR related orphan receptor C): biochemical pActivity 5.08
- SMN1 (survival of motor neuron 1, telomeric): biochemical pActivity 6.0
- TP53 (tumor protein p53): biochemical pActivity 5.0
